Relations of Homo sapiens GRIA1 in MSigDB transcription factor motif sets, through Pathway Commons

GRIA1 has its expression controlled by BACH1; BACH2; EN1; ETS2; FOXO4; GCM1; HOXA4; IL10; JUN; LEF1; MAZ; MEIS1; NFE2L1; PAX2; PAX4; RFX1; RORA; SREBF1; STAT1; STAT4; STAT5A; TCF3; TGIF1.